Organism: Rattus norvegicus
Source: Rat Genome Database disease ontology annotations
Evidence codes: ISO sequence orthology

Genes annotated directly (1):
- Cnot3 (CCR4-NOT transcription complex, subunit 3): ISO from OMIM; ISO from ClinVar PMID:17576681

Disease: Intellectual Developmental Disorder with Speech Delay, Autism, and Dysmorphic Facies
Identifier: DOID:9008787
Synonyms: IDDSADF
Parent terms: is a intellectual disability; is a autistic disorder; is a Facies; is a Language Development Disorders
